# diphyllobothriasis

Organism: Homo sapiens
Source: Harmonizome dataset DISEASES Text-mining Gene-Disease Association Evidence Scores
Set type: disease
Association: gene-disease associations from automated text-mining of biomedical literature
Measurement: association by text-mining

A parasitic helminthiasis infectious disease that involves parasitic infection caused by Diphyllobothrium latum through the consumption of raw or undercooked fish. The symptoms include abdominal discomfort, diarrhea, vomiting, weight loss and vitamin B12 deficiency with pernicious anemia. (Human Disease Ontology, DOID_10075)

Genes (20):
AGAP2, CDCA8, NOTO, MT-ATP8, CBLIF, FRY, ACOT13, MDH2, MDH1, TES, GPI, PFKM, GAST, SERPINA1, DLL1, FLNA, HK1, G6PD, TSPO, DNAH8
